# P05729 Bupropion degradation

Organism: Homo sapiens
Source: miEAA, miRWalk Pathways mature

microRNAs (1):
- hsa-let-7e-5p
